Organism: Homo sapiens
Source: Harmonizome dataset GO Biological Process Annotations 2023
Set type: biological process
Association: gene-biological process associations from curated gene annotations
Measurement: association by literature curation

Genes (26):
GAL, KLRG1, CAMK2G, ADCYAP1, GHRL, NEUROD1, IL6, FAM3B, EXOC3L1, GHSR, RIMS2, PTPRN, CDK16, SNX19, RAB1A, GHRH, EDN3, PARK7, SLC30A8, EDN1, PDX1, ANXA1, VIP, FFAR4, CRHR1,
CYB5R4

Gene list: peptide hormone secretion
The regulated release of a peptide hormone from a cell. (Gene Ontology, GO_0030072)
Link: http://amigo.geneontology.org/amigo/term/GO_0030072
